Collagen (CO)
Therapeutic Target Database, successful target



Drugs by highest clinical status
Approved: Collagenase (breaker); Vitamin C (activator)
Phase 2: MRG-201 (modulator)
Investigative: Clostridial collagenase (binder)
